Organism: Dictyostelium discoideum
Source: Gene Ontology annotations
Aspect: biological process
Evidence codes: IBA biological aspect of ancestor; IEA electronic annotation; ISS sequence or structural similarity

Genes annotated directly (1):
- vps15 (VPS15 family protein kinase): acts upstream of or within, ISS

Genes annotated directly: involved in, IEA (10):
DDB_G0267590, DDB_G0277133, vps20, vps22, vps24, vps2A, vps2B, vps32, vps46, vps60

Genes annotated directly: involved in, IBA (16):
mrrA, DDB_G0286699, DDB_G0284763, DDB_G0283229, vps41, DDB_G0279059, DDB_G0279493, DDB_G0287445, vatD-1, DDB_G0292506, DDB_G0292610, vatD-2, DDB_G0292694, DDB_G0289943, DDB_G0274261, DDB_G0288589

Further genes annotated to more specific terms (32):
chcA, apm4, vps37, syn8A, tipC, vps36, ap3d1, scrA, DDB_G0292878, apm2, tom1, vps25, syn7A, DDB_G0279649, ap3s1, apm3, vamp7B, DG1039, alxA, DDB_G0284133, vamp7A, vps8, vps28, atg6B, lvsB,
vta1, mon1, vps55, apm1, prpf4B, vps45, atg6A

GO term: vacuolar transport
The directed movement of substances into, out of or within a vacuole.
Identifier: GO:0007034
Parent terms: is a intracellular transport
Child terms with annotated genes: protein targeting to vacuole (8); Golgi to vacuole transport (7); lysosomal transport (14); late endosome to vacuole transport (22)
